# P1.p

Organism: Caenorhabditis elegans
Source: Alliance of Genome Resources curated wild-type expression

Posterior descendent cell of P1 fuses into postembryonic large hypodermal syncytium hyp7.

Genes expressed here (9):
- ceh-20 (Homeobox protein ceh-20): (Nematoda Life Stage, in situ reporter) PMID:15750187
- cki-1 (Cyclin-dependent kinase inhibitor 1): (Nematoda Life Stage, in situ reporter) PMID:17251264
- ddb-1 (DNA damage-binding protein 1): (Nematoda Life Stage, in situ reporter) PMID:17145765
- ect-2 (Protein ECT2): (Nematoda Life Stage, in situ reporter) PMID:16170304
- lin-12 (lin-12/Notch intracellular domain): (Nematoda Life Stage, in situ reporter) PMID:23305862
- lin-14 (Protein lin-14): (Nematoda Life Stage, immunohistochemistry) PMID:2922060; (Nematoda Life Stage, immunohistochemistry) PMID:1916265
- nhr-25 (Nuclear hormone receptor family member nhr-25): (Nematoda Life Stage, in situ reporter) PMID:15314147
- ref-2 (Zinc finger transcription factor ref-2): (Nematoda Life Stage, immunohistochemistry) PMID:12091304
- sur-2 (Mediator of RNA polymerase II transcription subunit 23): (Nematoda Life Stage, in situ reporter) PMID:7557379

Identifier: WBbt:0006889
Parent terms: is a post-embryonic cell; is a hyp7 precursor cell
